# BL9055 (CUL2)

Organism: Homo sapiens
Source: Harmonizome dataset NURSA Protein Complexes
Set type: protein complex
Association: protein-protein complex associations by identification of protein in complex recovered using IP-MS
Measurement: protein complex by immuno-precipitation followed by mass spectrometry

Genes (38):
- RUVBL1 (RuvB like AAA ATPase 1)
- ACTG2 (actin gamma 2, smooth muscle)
- HSP90AB1 (heat shock protein 90 alpha family class B member 1)
- HSPA2 (heat shock protein family A (Hsp70) member 2)
- HSPA5 (heat shock protein family A (Hsp70) member 5)
- LMNA (lamin A/C)
- DLAT (dihydrolipoamide S-acetyltransferase)
- XRCC6 (X-ray repair cross complementing 6)
- PDHX (pyruvate dehydrogenase complex component X)
- PARP1 (poly(ADP-ribose) polymerase 1)
- HSPA1L (heat shock protein family A (Hsp70) member 1 like)
- PCMT1 (protein-L-isoaspartate (D-aspartate) O-methyltransferase)
- FHL3 (four and a half LIM domains 3)
- HSPA1B (heat shock protein family A (Hsp70) member 1B)
- DLST (dihydrolipoamide S-succinyltransferase)
- TOP2A (DNA topoisomerase II alpha)
- RPLP0 (ribosomal protein lateral stalk subunit P0)
- EDC4 (enhancer of mRNA decapping 4)
- TARDBP (TAR DNA binding protein)
- DDX17 (DEAD-box helicase 17)
- EEF1G (eukaryotic translation elongation factor 1 gamma)
- DNAH2 (dynein axonemal heavy chain 2)
- TUBB (tubulin beta class I)
- TUBA3E (tubulin alpha 3e)
- HNRNPU (heterogeneous nuclear ribonucleoprotein U)
- SPACA7 (sperm acrosome associated 7)
- NAP1L1 (nucleosome assembly protein 1 like 1)
- EEF1D (eukaryotic translation elongation factor 1 delta)
- EEF1A2 (eukaryotic translation elongation factor 1 alpha 2)
- HSPA6 (heat shock protein family A (Hsp70) member 6)
- DLD (dihydrolipoamide dehydrogenase)
- TUBB2A (tubulin beta 2A class IIa)
- HSPB1 (heat shock protein family B (small) member 1)
- ARNT (aryl hydrocarbon receptor nuclear translocator)
- ACTG1 (actin gamma 1)
- NUDCD3 (NudC domain containing 3)
- DBT (dihydrolipoamide branched chain transacylase E2)
- HSP90AA1 (heat shock protein 90 alpha family class A member 1)
